# ARP 100

Organism: Homo sapiens
Source: Probes & Drugs

Targets (8):
- MMP1 (matrix metallopeptidase 1): biochemical pActivity 4.92
- MMP13 (matrix metallopeptidase 13): biochemical pActivity 7.6
- MMP14 (matrix metallopeptidase 14): biochemical pActivity 5.64
- MMP16 (matrix metallopeptidase 16): biochemical pActivity 6.05
- MMP2 (matrix metallopeptidase 2): inhibitor; biochemical pActivity 7.92
- MMP3 (matrix metallopeptidase 3): biochemical pActivity 5.35
- MMP8 (matrix metallopeptidase 8): biochemical pActivity 6.58
- MMP9 (matrix metallopeptidase 9): biochemical pActivity 6.7
